Cytochrome P450 26 (CYP26A1)
Therapeutic Target Database, clinical trial target

Gene: CYP26A1
Synonyms: Retinoic acid-metabolizing cytochrome; Retinoic acid inducible enzyme; Retinoic acid 4-hydroxylase; P450RAI; P450 retinoic acid-inactivating 1; HP450RAI; Cytochrome P450RAI; CYP26A1
Class: Paired donor oxygen oxidoreductase
EC number: EC 1.14.13.-
Function: Plays a key role in retinoic acid metabolism. Acts on retinoids, including all-trans-retinoic acid (RA) and its stereoisomer 9-cis-RA. Capable of both 4-hydroxylation and 18- hydroxylation. Responsible for generation of several hydroxylated forms of RA, including 4-OH-RA, 4-oxo-RA and 18-OH-RA.

Drugs by highest clinical status
Phase 2/3: LIAROZOLE (inhibitor)
Phase 2: Rambazole (inhibitor)
Investigative: 4-((+/-)-(1H-imidazol-1-yl)-(E)-methylretinoate (inhibitor); 4-((+/-)-(1H-imidazol-1-yl)-(E)-retinoic acid (inhibitor)
